# positive regulation of developmental process

Organism: Drosophila melanogaster
Source: Gene Ontology annotations
Aspect: biological process
Evidence codes: IEA electronic annotation

Any process that activates or increases the rate or extent of development, the biological process whose specific outcome is the progression of an organism over time from an initial condition (e.g. a zygote, or a young adult) to a later condition (e.g. a multicellular animal or an aged adult).

Genes annotated directly (3):
- dpp (decapentaplegic): involved in, IEA
- mTor (mechanistic Target of rapamycin): involved in, IEA
- mys (myospheroid): involved in, IEA

Further genes annotated to more specific terms (252):
abd-A, Abd-B, Abp1, Actbeta, Adck1, Akt, Ama, Ank2, aPKC, Archease, Arf1, Arfip, ari-1, Arp2, Arp3, Arp53D, Atg1, Atg13, atl, babo, bam, bchs, Bre1, bru1, bsk,
btl, btsz, bun, cac, CadN, Cals, caz, Ccn, Cdc37, CG13001, CG16781, CG30159, CG42638, CG6153, chic, chico, ci, Cka, cpb, ctp, Cul1, cv, CycA, DAAM, dachs,
Dap160, dar1, Dark, daw, DCTN1-p150, Desat1, Dfd, Dhc64C, dl, dlg1, DnaJ-1, Dp, dpn, Drp1, dsh, E(spl)m3-HLH, E(spl)mbeta-HLH, E(spl)mgamma-HLH, E2f1, ebi, ec, EcR, Egfr, egr, Elba1,
Elba2, erm, esg, ey, Fis1, Fmr1, foxo, futsch, fz, fzo, G9a, gbb, Gbp1, gcm, GM130, grnd, hh, hid, Hipk, Hr4, Hr51, Hsp83, htl, hzg, Ilp2,
Ilp6, Imp, ImpL2, InR, insv, IntS1, IntS2, IntS8, jub, kat-60L1, kis, klu, lic, Lis-1, lva, lz, Mad, Marf, mbt, Mcm10, Med, mir-1, mir-124, mir-219, mir-315,
mir-31a, mir-8, mir-ban, Mkrn1, Mlf, mnb, Mob4, mop, morgue, mst, Mul1, mute, Myc, N, nau, Naus, Nedd4, nerfin-1, Nf-YB, Nf1, nmo, nudC, nudE, oc, Octbeta2R,
omd, Opa1, Orcokinin, Orct2, orion, otu, p38b, p53, Pak, Pak3, park, pcm, Pdcd4, Pdk1, Pgam5, Pgam5-2, Pi3K59F, Pi3K92E, PICK1, pico, Pink1, PIP4K, pk, PlexB, pnt,
pnut, poe, pros, pyr, Rab1, Rac1, Raf, Ras85D, RasGAP1, Rassf, repo, Rheb, RhoGAP68F, RhoGAP92B, rictor, ringer, RIOK1, RIOK2, rl, Roc1a, Rop, Sap47, Sar1, sas, sax,
Sdc, Sec23, Sec71, Sec8, Seipin, shot, shv, simj, Sin1, slmb, Smn, Smox, sNPF, sNPF-R, Snx16, Sox14, spas, spi, spict, spir, spn-F, ssp, stan, stau, step,
Synd, TBPH, Tcs5, Tctp, tkv, Tm2, tral, trio, trol, Trpml, tsl, Ubx, upd2, Vang, Vav, vito, wap, Wbp2, wg, wgn, wit, wnd, Wnt5, yki, YME1L,
zld, Zyx

Identifier: GO:0051094
Synonyms: up regulation of developmental process; up-regulation of developmental process; upregulation of developmental process
Parent terms: is a positive regulation of biological process; is a regulation of developmental process
Regulates: positively regulates developmental process
Child terms with annotated genes: positive regulation of mitochondrial fusion (5); positive regulation of embryonic development (3); positive regulation of cell differentiation (126); positive regulation of retinal cell programmed cell death (5); positive regulation of female pigmentation (1); positive regulation of muscle organ development (6); positive regulation of developmental growth (107); positive regulation of nervous system development (112); positive regulation of entry into reproductive diapause (2); positive regulation of neuron projection regeneration (10); positive regulation of synapse maturation (2); positive regulation of mitochondrial fission (12); positive regulation of neuron projection arborization (1); positive regulation of dendrite development (2); positive regulation of apoptotic process involved in development (9); positive regulation of cardiac myofibril assembly (1); positive regulation of gonad development (1); positive regulation of determination of dorsal identity (1); positive regulation of lamellipodium morphogenesis (1)
